Disease: retinopathy-sensory neuropathy syndrome
Species: Xenopus laevis
Database: Alliance of Genome Resources disease annotations
Description: A syndrome characterized by progressive visual impairment due to retinopathy (usually retinitis pigmentosa) and progressive sensory neuropathy resulting in distal sensory loss of various modalities (vibration, proprioception, pain) that has material basis inhomozygous or compound heterozygous mutation in the FLVCR1 gene on chromosome 1q32.
Identifier: DOID:0061157
Synonyms: AXPC1; PCARP; POSTERIOR COLUMN ATAXIA-RETINITIS PIGMENTOSA SYNDROME; posterior column ataxia with retinitis pigmentosa; RETSNS
Parent terms: is a autosomal recessive disease; is a retinitis pigmentosa; is a syndrome; is a Ataxia
Evidence codes: IEA electronic annotation

Associated genes (2):
- flvcr1.S (FLVCR choline and heme transporter 1 S homeolog): implicated via orthology, IEA based on FLVCR1 (Hsa)
- flvcr1.L (FLVCR choline and heme transporter 1 L homeolog): implicated via orthology, IEA based on FLVCR1 (Hsa)
